Organism: Homo sapiens
Source: Enrichr library lncHUB lncRNA Co-Expression
Set type: genes whose expression correlates most with the named gene across public RNA-seq samples
Resource: https://amp.pharm.mssm.edu/lnchub/

Genes (100):
- ACYP2 (acylphosphatase 2)
- AMHR2 (anti-Mullerian hormone receptor type 2)
- ASH2L (ASH2 like, histone lysine methyltransferase complex subunit)
- BAALC (BAALC binder of MAP3K1 and KLF4)
- BBS2 (Bardet-Biedl syndrome 2)
- C3orf70 (chromosome 3 open reading frame 70)
- CDKL3 (cyclin dependent kinase like 3)
- CERS1 (ceramide synthase 1)
- CFL2 (cofilin 2)
- CNN3 (calponin 3)
- CSDC2 (cold shock domain containing C2)
- CYP11A1 (cytochrome P450 family 11 subfamily A member 1)
- CYP11B1 (cytochrome P450 family 11 subfamily B member 1)
- DBX2 (developing brain homeobox 2)
- DCLK2 (doublecortin like kinase 2)
- DENND2A (DENN domain containing 2A)
- DMPK (DM1 protein kinase)
- DNAAF19 (dynein axonemal assembly factor 19)
- DNAJC18 (DnaJ heat shock protein family (Hsp40) member C18)
- DTNA (dystrobrevin alpha)
- FAM187A (family with sequence similarity 187 member A)
- FAM229B (family with sequence similarity 229 member B)
- FAM43B (family with sequence similarity 43 member B)
- FDXR (ferredoxin reductase)
- FEZ1 (fasciculation and elongation protein zeta 1)
- FEZ2 (fasciculation and elongation protein zeta 2)
- GABARAPL2 (GABA type A receptor associated protein like 2)
- GDF1 (growth differentiation factor 1)
- GET1 (guided entry of tail-anchored proteins factor 1)
- GFAP (glial fibrillary acidic protein)
- GNA12 (G protein subunit alpha 12)
- GRAMD1B (GRAM domain containing 1B)
- HEPACAM (hepatic and glial cell adhesion molecule)
- HEPN1 (hepatocellular carcinoma, down-regulated 1)
- INKA2 (inka box actin regulator 2)
- IQCJ-SCHIP1 (IQCJ-SCHIP1 readthrough)
- JAKMIP2 (janus kinase and microtubule interacting protein 2)
- JAM2 (junctional adhesion molecule 2)
- JAZF1 (JAZF zinc finger 1)
- KLHL4 (kelch like family member 4)
- MAGI2 (membrane associated guanylate kinase, WW and PDZ domain containing 2)
- MAPK4 (mitogen-activated protein kinase 4)
- METRN (meteorin, glial cell differentiation regulator)
- MGARP (mitochondria localized glutamic acid rich protein)
- MLC1 (modulator of VRAC current 1)
- MOCS2 (molybdenum cofactor synthesis 2)
- MT3 (metallothionein 3)
- NACC2 (NACC family member 2)
- NIM1K (NIM1 serine/threonine protein kinase)
- NLGN3 (neuroligin 3)
- OLFM2 (olfactomedin 2)
- PCDHGA1 (protocadherin gamma subfamily A, 1)
- PCDHGA10 (protocadherin gamma subfamily A, 10)
- PCDHGA11 (protocadherin gamma subfamily A, 11)
- PCDHGA12 (protocadherin gamma subfamily A, 12)
- PCDHGA2 (protocadherin gamma subfamily A, 2)
- PCDHGA3 (protocadherin gamma subfamily A, 3)
- PCDHGA4 (protocadherin gamma subfamily A, 4)
- PCDHGA5 (protocadherin gamma subfamily A, 5)
- PCDHGA6 (protocadherin gamma subfamily A, 6)
- PCDHGA7 (protocadherin gamma subfamily A, 7)
- PCDHGA8 (protocadherin gamma subfamily A, 8)
- PCDHGA9 (protocadherin gamma subfamily A, 9)
- PCDHGB1 (protocadherin gamma subfamily B, 1)
- PCDHGB2 (protocadherin gamma subfamily B, 2)
- PCDHGB3 (protocadherin gamma subfamily B, 3)
- PCDHGB4 (protocadherin gamma subfamily B, 4)
- PCDHGB5 (protocadherin gamma subfamily B, 5)
- PCDHGB6 (protocadherin gamma subfamily B, 6)
- PCDHGB7 (protocadherin gamma subfamily B, 7)
- PCDHGC4 (protocadherin gamma subfamily C, 4)
- PCDHGC5 (protocadherin gamma subfamily C, 5)
- PCYT1B (phosphate cytidylyltransferase 1B, choline)
- POMGNT2 (protein O-linked mannose N-acetylglucosaminyltransferase 2 (beta 1,4-))
- PON2 (paraoxonase 2)
- POU3F2 (POU class 3 homeobox 2)
- PSRC1 (proline and serine rich coiled-coil 1)
- RAB41 (RAB41, member RAS oncogene family)
- RAB9B (RAB9B, member RAS oncogene family)
- RASL12 (RAS like family 12)
- RDX (radixin)
- RFX4 (regulatory factor X4)
- RGMA (repulsive guidance molecule BMP co-receptor a)
- S100B (S100 calcium binding protein B)
- SCHIP1 (schwannomin interacting protein 1)
- SCRG1 (stimulator of chondrogenesis 1)
- SDC3 (syndecan 3)
- SEPTIN7 (septin 7)
- SH3BGR (SH3 domain binding glutamate rich protein)
- SHISA4 (shisa family member 4)
- SLC1A3 (solute carrier family 1 member 3)
- SLC25A53 (solute carrier family 25 member 53)
- SMARCD3 (SWI/SNF related BAF chromatin remodeling complex subunit D3)
- SMIM10L2B (small integral membrane protein 10 like 2B)
- STAR (steroidogenic acute regulatory protein)
- TSC22D4 (TSC22 domain family member 4)
- TUBA1A (tubulin alpha 1a)
- TUBB2B (tubulin beta 2B class IIb)
- UBE2D4 (ubiquitin conjugating enzyme E2 D4)
- ZNF275 (zinc finger protein 275)

Set: LINC01778
